Relations of Homo sapiens ZNF263 in MSigDB transcription factor motif sets, through Pathway Commons

ZNF263 has its expression controlled by GATA1; GTF2A1; GTF2A2; HMGA1; MAZ; MYB; PAX2.